Organism: Homo sapiens
Source: Gene Ontology annotations
Aspect: biological process
Evidence codes: IBA biological aspect of ancestor; IDA direct assay; IEA electronic annotation; IMP mutant phenotype; ISS sequence or structural similarity

Genes annotated directly (5):
- FURIN (furin, paired basic amino acid cleaving enzyme): involved in, IMP PMID:15899807
- GATA6 (GATA binding protein 6): involved in, IMP PMID:21127043
- LAPTM4B (lysosomal protein transmembrane 4 beta): involved in, IDA PMID:26126825
- TSKU (tsukushi, small leucine rich proteoglycan): involved in, ISS; IEA
- TYROBP (transmembrane immune signaling adaptor TYROBP): involved in, ISS (part of response to axon injury; occurs in microglial cell); IBA; IEA

GO term: negative regulation of transforming growth factor beta1 production
Any process that stops, prevents, or reduces the frequency, rate, or extent of production of transforming growth factor-beta1.
Identifier: GO:0032911
Synonyms: down regulation of transforming growth factor-beta1 production; down-regulation of transforming growth factor-beta1 production; downregulation of transforming growth factor-beta1 production; negative regulation of TGF-B1 production; negative regulation of TGFB1 production; negative regulation of transforming growth factor-beta1 production
Parent terms: is a regulation of transforming growth factor beta1 production; is a negative regulation of transforming growth factor beta production
Regulates: negatively regulates transforming growth factor beta1 production
